# TET2 (tet methylcytosine dioxygenase 2)

Organism: Homo sapiens
Source: ChEA3, GTEx co-expression library
Content: the 300 genes whose expression follows the factor's most closely across GTEx samples

Co-expressed genes (300):
NOD2, N4BP1, PTBP3, ATP11B, TUT7, ACAP2, TMEM154, CDC42SE1, NBEAL2, DAPP1, FKBP15, LIMK2, MCTP2, RIT1, ZNF586, USP15, REL, RNF149, CASP2, ATP7A, OSTF1, KAT6A, MAP3K1, IPMK, CRLF3,
TLE3, STK17B, ELF1, PRKD2, ATAD2B, LINS1, NUMB, CXorf38, DCLRE1C, STK4, MPZL3, SH3BP1, TRIM25, LYN, MAP3K2, HCP5, PTPRC, ATG16L2, ALPK1, CAPZA1, ARPC2, MTMR3, RNF111, CDC42, RHBDF2,
ELF4, IRAK4, BAZ1A, SP1, SH3BP2, LIPN, ARHGAP30, ADCY7, MAPK14, BRWD3, EMB, RNF135, CMTM6, CD99P1, MACROH2A1, CLIC1, SAMSN1, H3-3A, ALG6, MXD1, MCM9, ERICH1, PLEKHF2, MYD88, CASP1,
FYB1, PELI1, DEF6, ZNF394, TLR6, SEMA4A, FAM157A, ST8SIA4, SYK, TCAF2, IRF2, CD82, GMIP, SRPK1, OTULIN, GNB2, LRRC57, CASP4, SP110, HPSE, HECA, CD58, IL10RB, PYCARD, GPR65,
MEFV, PLEK, TCP11L2, LITAF, DCP2, WDR26, ADAM8, AGO4, LYST, TNFSF13B, MSL3, TET3, RASA2, PTPN22, RP2, BACH1, GNAI3, RAB8A, RIPOR2, PIK3R5, CASP8, LAPTM5, CD53, FCHSD1, TLR1,
VTI1A, LSP1, INE1, NLRC5, LCP1, TASL, HLA-B, ADGRE2, KDM5A, LINC00649, NCF2, CLEC7A, CYTIP, NDE1, RNF169, ZNF267, DENND2D, USP4, SNORD89, ARF6, ARHGAP27, IQGAP1, TLR2, PIK3CG, SNX20,
ARPC5, GPR132, ARAP1, TMPPE, CSF2RB, MOB1A, LTB4R, MX2, FPR2, TAP1, MARK2, SLC12A6, GDAP2, PLBD1, STX11, EVI2B, MXD3, POU5F1P3, RAC2, UNC13D, PSTPIP2, ARL11, TRIM38, RNASEL, FCAR,
CDC42BPA, CR1, RIPK3, DBNL, IKZF1, LCP2, IFNGR2, ZNF217, VAV1, ARHGAP15, PIAS1, ZBTB34, ZDHHC18, LAT2, GP1BA, DOCK2, DGKA, NMI, IL18RAP, HCAR2, THEMIS2, SRGN, ANKRD13A, RGS18, PIK3CD,
ITGAX, DDX60L, TYK2, FGR, BCL2A1, CD44, NAGK, HELB, SLC16A6, CD300A, DUSP11, RPS6KA1, ABHD5, PLP2, FAM110A, GPR141, IL17RA, CSK, ADGRG3, TXK, ARL6IP6, PGS1, MOB3A, STK38, NDEL1,
BIN2, DOK3, PROK2, FGD3, RUBCNL, TNFRSF18, MSL2, IL1RAP, AP5B1, CD55, SIRPB1, APOBEC3A, COP1, ARHGAP25, DARS1-AS1, DGCR11, SLA, TBC1D22A, LILRB3, ANKRD44, PRKCD, FERMT3, TREM1, HAUS4, ABI1,
NAIP, IFNAR2, FCGR2A, SEMA3F-AS1, ITGAM, RAB35, GNA15, PYGL, TEC, TRADD, TESK2, PTPN6, CYTH4, TMEM71, SCYL3, PLXNC1, RNASEK, MPPE1, APBB1IP, CD300LF, CLEC4A, SASH3, TAGAP, HBB, LINC00528,
LILRA6, GIMAP2, TBC1D2, ALOX5, SERTAD2, GRAP2, RGS19, IL2RG, CNTNAP3, ZNF230, TSPO, LINC00954, SPG11, HCAR3, CGAS, INPP5D, C5AR1, MPIG6B, CFLAR-AS1, ITGB2-AS1, ASCL2, PELATON, B3GNT8, GPSM3, RHOG
